gyrate atrophy
Drosophila melanogaster, Alliance of Genome Resources disease annotations

Progressive, autosomal recessive, diffuse atrophy of the choroid, pigment epithelium, and sensory retina that begins in childhood.

Identifier: DOID:1415
Synonyms: GACR; gyrate atrophy of choroid and retina; Gyrate Atrophy of Choroid and Retina with Pyridoxine-Responsive Ornithinemia; gyrate atrophy of the choroid and/or retina; Gyrate Atrophy of the Choroid and Retina; gyrate atrophy of the retina
Parent terms: is a choroid disease; is a Hereditary Eye Diseases
Evidence codes: IEA electronic annotation

Associated genes (1):
- Oat (Ornithine aminotransferase precursor): implicated via orthology, IEA based on CAR2 (Sce), OAT (Hsa), Oat (Mmu)
